# FOXI2 (forkhead box I2)

Organism: Homo sapiens
Source: ChEA3 tissue library, pancreas
Content: genes co-expressed with the factor in samples of this tissue

Co-expressed genes (300):
ZFPM2, LOXHD1, MS4A6A, TTC7B, DUX4L16, CLEC4E, RILPL2, C1QTNF9, SIRPB1, RAB44, DUX4L26, DNM1P34, AC009299.4, DUX4L17, LELP1, USP17L9P, RP11-583F24.4, GRAMD4P1, KNCN, DUX4L19, RP11-775L16.1, RIMBP3, SPPL2C, AC005034.2, OTOF,
LRRTM4, KLHL6, PATE2, ANHX, TREML2, FAM90A12, SUCLG2P4, LRTM2, SMAD2, CAPS2, DUX4L46, ADAM6, CT476828.20, ZAN, RP11-19P22.7, DLGAP2, AC008132.13, NOBOX, CABP1, SLC7A15P, RP11-395L14.13, RP11-546B8.6, MYO18B, OR11A1, TBC1D29P,
TPH2, RP11-69H7.2, FYB2, RP11-726G1.1, GADL1, DMRTB1, OTOG, DNAH11, KLF8, ZNF470, MTCO1P1, DUX4L18, ROCK1P1, WDR89, C12orf60, USP17L2, RP11-10O17.1, MED9, AZGP1P1, FAM90A24, ADH4, CLEC18C, RP3-359N14.1, PPP1R26P3, SLC14A2,
KRT71, CHAT, ZIC4, RP11-536C10.21, FOXN4, RP11-358N4.3, REXO1L1P, DNM1P51, SPATA31E2P, LINC02898, SPATA31D4, STARP1, RP11-554D14.1, ACSBG1, FOXN1, RP11-56P9.10, BX004987.1, GOLGA8DP, TTC24, RP11-794P6.2, RP11-766F14.2, POU2AF1, ACSM5P1, KRT3, C4BPB,
RP5-947P14.2, HTR3D, BPIFB3, LILRB5, ANKRD20A19P, AQP7, SPATA31D1, USP17L23, SPATA31E1, KIR3DX1, KLRD1, OR4B1, PATE4, IGHV3-75, ERVW-1, CLEC18A, DRD5P2, ACTL7B, DNAJB8, PLA2G2F, CDH8, CICP19, TTC34, MOXD2P, WIZP1,
ZNF200, CYB5R4, OR7E94P, BCRP2, RP11-402K9.1, TESPA1, KLK3, ELL2P2, TMC3, SHANK1, LMAN1L, KATNAL2, CNN2P7, KIAA2012, FAM90A10, LIM2, DYNAP, RP11-863N1.4, CECR7, RP11-12A20.6, GPR31, ST6GALNAC2P1, RP11-432M8.5, MCF2L2, CKBP1,
RP11-232A1.2, ANKLE1, NTRK3, KCNA2, MS4A4E, SCN10A, TEX9, RP5-1000K24.2, PPP1R26P5, CCDC125, TCP10L3, RP5-1063M23.3, GTF2IP13, CHP2, MYO5BP3, NPAP1P4, CFAP92, SLC22A12, APOL4, DUX4, EPS15P1, FP325317.1, FEM1AP3, SHC4, CICP20,
NEGR1, CYB5R5, KYNU, RP11-564C4.4, CICP11, RP11-104C4.2, HLA-L, AC105342.1, OR2M5, ELOA2, ABCD1P2, FAM8A2P, STK33, ZNF562, CT476828.21, CT476828.5, GRIN2B, RP11-822E23.5, ALG11, SV2C, ABHD17AP7, MAPK9, SLC22A20P, AL023806.1, AMDHD1,
MFRP, RABGAP1L, SLCO1A2, H1-4, RP11-24M17.5, SLC24A4, SPATA31D5P, ACSM2A, AC008072.1, GAPDHP53, ACKR5, OR14C36, RGR, OR2M3, PPY2P, BBS5, DUX4L33, GOLGA8F, OR2H1, CASP10, DUX4L34, RP11-548K12.5, PPIP5K2, NPAP1P6, ZNF705G,
LPAL2, KCNB1, AKR1B15, MYOD1, FGF13, LECT2, RP11-74M13.4, C16orf96, OR2W5, RP11-347H15.6, DUX4L45, MYORG, GS1-388B5.6, SLC2A5, GARIN3, WHAMMP3, POM121L12, PRM2, SPATA31A3, RP11-285M22.2, MRPS5, MRGPRX4, REXO1L2P, ADAMTS7P1, MED15P1,
REXO1L6P, EFCAB12, REXO1L3P, CDH16, MTO1, RP11-347H15.1, KLHL33, RP11-822E23.6, TPTEP1, OR5A2, USP17L7, SCN4A, GSG1L, ARHGAP28, IL6RP1, LYZL6, ZNF670-ZNF695, SPATA31A7, PCARE, ABCG4, SLC25A40, MYH13, KCNV1, LINC00680, NPAP1P7,
GALNTL6, KRT28, CMSS1, SRRM4, NOS2P1, CES3, CACNB4, PRAMENP, IGFL4, GOLGA8R, ST8SIA5, CETN1, ARL10, GARRE1, SAPCD2P4, SLC20A1P2, SMG1P7, ADGRF5P1, KRT73, ABCA6, LPA, FAM90A2P, ZNF646P1, HTRA4, TMTC1
